# PMC7290051 F5

Organism: Homo sapiens
Source: Enrichr library PFOCR Pathways 2023
Set type: genes read from a pathway figure of a published paper
Resource: https://pfocr.wikipathways.org/

Genes (19):
ABCB1, ABCB10, ABCB11, ABCB1A, ABCB6, ABCC1, ABCG2, ALAD, ALB, CPOX, FECH, HMBS, PPOX, SLC15A1, SLC15A2, SLC22A6, SLC25A38, TSPO, UROD

Study: PMC7290051
